Abnormal movement
Homo sapiens, Enrichr library PheWeb 2019

Set type: genes mapped to variants associated with a trait
Resource: http://pheweb.sph.umich.edu/

Genes (32):
AC011294.3, AC104794.4, ADGRB1, ARHGEF28, ASIC2, C1orf87, CATSPERT, CAV2, CD164, CDC42EP1, CPXCR1, GRHL1, KCNN2, LDHAL6B, LEF1, LINC01101, MAFB, MYO1E, NAALADL2, PNPLA1, PPIL6, PRKCE, PRR16, PTPRD, RTP4,
SH2D4A, SLC10A2, TES, TEX26, TMEM132E, TSNARE1, ZNF85
